microRNA set: Lung small cell carcinoma
Species: Homo sapiens
Database: miEAA, MNDR precursor

microRNAs (487):
hsa-mir-561, hsa-mir-449b, hsa-mir-216a, hsa-mir-548d-1, hsa-mir-196a-2, hsa-mir-208b, hsa-mir-7-2, hsa-mir-328, hsa-mir-590, hsa-mir-661, hsa-mir-663b, hsa-mir-640, hsa-mir-23a, hsa-mir-711, hsa-mir-190b, hsa-mir-629, hsa-mir-514a-3, hsa-let-7a-2, hsa-mir-154, hsa-mir-1471, hsa-mir-337, hsa-mir-648, hsa-mir-567, hsa-mir-1302-4, hsa-mir-448,
hsa-mir-1234, hsa-mir-9-2, hsa-mir-642a, hsa-mir-523, hsa-mir-296, hsa-mir-1293, hsa-mir-101-2, hsa-mir-32, hsa-mir-140, hsa-mir-744, hsa-mir-942, hsa-mir-451b, hsa-mir-410, hsa-mir-302f, hsa-mir-378f, hsa-mir-501, hsa-mir-1285-1, hsa-mir-509-3, hsa-mir-512-1, hsa-mir-500a, hsa-mir-92a-1, hsa-let-7a-1, hsa-mir-625, hsa-mir-516a-2, hsa-mir-379,
hsa-mir-148a, hsa-mir-514a-2, hsa-mir-650, hsa-mir-490, hsa-mir-376c, hsa-mir-199b, hsa-mir-103a-2, hsa-mir-33a, hsa-mir-153-2, hsa-mir-362, hsa-mir-519d, hsa-mir-520a, hsa-mir-1299, hsa-mir-378e, hsa-mir-342, hsa-mir-10a, hsa-mir-204, hsa-mir-149, hsa-mir-92b, hsa-mir-323a, hsa-mir-27b, hsa-mir-487a, hsa-mir-34c, hsa-mir-1256, hsa-mir-593,
hsa-mir-130b, hsa-mir-370, hsa-mir-1229, hsa-mir-542, hsa-mir-122, hsa-mir-3148, hsa-mir-518a-1, hsa-mir-675, hsa-mir-19b-1, hsa-mir-101-1, hsa-mir-221, hsa-mir-15a, hsa-mir-550b-2, hsa-mir-3179-1, hsa-mir-455, hsa-mir-153-1, hsa-mir-1303, hsa-mir-1233-2, hsa-mir-384, hsa-mir-411, hsa-mir-922, hsa-mir-941-4, hsa-mir-18b, hsa-mir-301a, hsa-mir-30b,
hsa-mir-637, hsa-mir-18a, hsa-mir-103b-1, hsa-mir-331, hsa-mir-30e, hsa-mir-155, hsa-mir-633, hsa-mir-885, hsa-mir-514a-1, hsa-mir-517c, hsa-mir-1245b, hsa-mir-520e, hsa-mir-1207, hsa-mir-1231, hsa-mir-1302-8, hsa-let-7b, hsa-mir-598, hsa-mir-26a-2, hsa-mir-574, hsa-mir-181d, hsa-mir-522, hsa-mir-584, hsa-mir-93, hsa-mir-512-2, hsa-mir-424,
hsa-mir-526a-1, hsa-mir-1297, hsa-mir-3179-3, hsa-mir-15b, hsa-mir-329-2, hsa-mir-128-2, hsa-mir-1179, hsa-mir-493, hsa-mir-298, hsa-mir-99b, hsa-mir-571, hsa-mir-195, hsa-mir-144, hsa-mir-215, hsa-mir-508, hsa-mir-505, hsa-mir-320c-1, hsa-mir-610, hsa-mir-302d, hsa-mir-550a-1, hsa-mir-622, hsa-mir-548a-1, hsa-mir-532, hsa-mir-378i, hsa-mir-98,
hsa-mir-320c-2, hsa-mir-208a, hsa-mir-363, hsa-mir-548a-2, hsa-mir-502, hsa-mir-218-1, hsa-mir-452, hsa-mir-1469, hsa-mir-524, hsa-mir-135b, hsa-mir-324, hsa-mir-135a-2, hsa-mir-500b, hsa-mir-621, hsa-mir-130a, hsa-mir-1302-5, hsa-mir-136, hsa-mir-147a, hsa-mir-1228, hsa-mir-1224, hsa-mir-521-2, hsa-mir-224, hsa-mir-202, hsa-mir-577, hsa-mir-378d-2,
hsa-mir-596, hsa-mir-499b, hsa-mir-657, hsa-mir-668, hsa-mir-374b, hsa-mir-200b, hsa-mir-373, hsa-mir-718, hsa-mir-1302-2, hsa-mir-1181, hsa-mir-95, hsa-mir-346, hsa-mir-367, hsa-mir-494, hsa-mir-30c-1, hsa-mir-658, hsa-mir-141, hsa-mir-492, hsa-mir-138-1, hsa-mir-409, hsa-mir-378h, hsa-mir-194-2, hsa-mir-33b, hsa-mir-133a-2, hsa-mir-1322,
hsa-mir-383, hsa-mir-583, hsa-mir-127, hsa-mir-632, hsa-mir-1258, hsa-mir-1296, hsa-mir-450a-1, hsa-mir-320a, hsa-mir-515-1, hsa-mir-133a-1, hsa-mir-422a, hsa-mir-106a, hsa-mir-320b-2, hsa-mir-3130-2, hsa-mir-375, hsa-mir-217, hsa-let-7d, hsa-mir-22, hsa-mir-1909, hsa-mir-617, hsa-mir-183, hsa-mir-372, hsa-mir-521-1, hsa-mir-431, hsa-mir-302e,
hsa-mir-193b, hsa-mir-518a-2, hsa-mir-17, hsa-mir-378g, hsa-mir-105-1, hsa-mir-1275, hsa-mir-497, hsa-mir-128-1, hsa-mir-218-2, hsa-mir-513a-2, hsa-mir-181b-2, hsa-mir-186, hsa-mir-1323, hsa-mir-142, hsa-mir-185, hsa-mir-1285-2, hsa-mir-26a-1, hsa-mir-660, hsa-let-7g, hsa-mir-146b, hsa-mir-320d-1, hsa-mir-302c, hsa-mir-548a-3, hsa-mir-450b, hsa-mir-211,
hsa-let-7i, hsa-mir-381, hsa-mir-550b-1, hsa-mir-483, hsa-mir-377, hsa-mir-642b, hsa-mir-766, hsa-mir-19a, hsa-mir-187, hsa-mir-758, hsa-mir-9-1, hsa-mir-612, hsa-mir-520b, hsa-mir-378a, hsa-mir-520g, hsa-mir-1286, hsa-mir-1301, hsa-mir-3196, hsa-mir-509-2, hsa-mir-124-1, hsa-mir-181a-1, hsa-mir-376a-1, hsa-mir-515-2, hsa-mir-25, hsa-mir-320d-2,
hsa-mir-548c, hsa-mir-516b-1, hsa-mir-1249, hsa-mir-124-3, hsa-mir-544b, hsa-mir-628, hsa-mir-325, hsa-mir-663a, hsa-mir-16-2, hsa-mir-941-3, hsa-mir-655, hsa-mir-874, hsa-mir-526b, hsa-mir-3163, hsa-mir-616, hsa-mir-944, hsa-mir-181a-2, hsa-mir-24-2, hsa-mir-24-1, hsa-mir-1245a, hsa-mir-647, hsa-mir-503, hsa-mir-450a-2, hsa-mir-449a, hsa-mir-182,
hsa-mir-30d, hsa-mir-499a, hsa-mir-525, hsa-mir-329-1, hsa-mir-491, hsa-mir-1-1, hsa-mir-3940, hsa-mir-2355, hsa-mir-519a-2, hsa-mir-518e, hsa-mir-26b, hsa-mir-371a, hsa-mir-181b-1, hsa-mir-16-1, hsa-mir-302a, hsa-mir-223, hsa-mir-432, hsa-mir-1273c, hsa-mir-30a, hsa-mir-516a-1, hsa-mir-139, hsa-mir-134, hsa-mir-659, hsa-mir-30c-2, hsa-mir-3186,
hsa-mir-671, hsa-mir-214, hsa-mir-519a-1, hsa-let-7e, hsa-mir-212, hsa-mir-338, hsa-mir-506, hsa-mir-873, hsa-mir-378d-1, hsa-mir-125a, hsa-mir-2861, hsa-mir-135a-1, hsa-mir-423, hsa-mir-3151, hsa-mir-382, hsa-mir-454, hsa-mir-146a, hsa-mir-485, hsa-mir-513b, hsa-mir-96, hsa-mir-1-2, hsa-mir-320b-1, hsa-mir-19b-2, hsa-mir-518f, hsa-mir-297,
hsa-mir-7-3, hsa-mir-767, hsa-mir-498, hsa-mir-765, hsa-mir-509-1, hsa-mir-487b, hsa-mir-7-1, hsa-mir-378c, hsa-mir-518c, hsa-mir-569, hsa-mir-4257, hsa-mir-933, hsa-mir-550a-3, hsa-mir-124-2, hsa-mir-603, hsa-mir-520f, hsa-mir-376a-2, hsa-mir-205, hsa-mir-132, hsa-mir-1302-7, hsa-mir-301b, hsa-mir-570, hsa-mir-599, hsa-mir-615, hsa-mir-320e,
hsa-mir-3130-1, hsa-mir-520h, hsa-mir-1302-3, hsa-mir-23b, hsa-mir-323b, hsa-mir-194-1, hsa-mir-92a-2, hsa-mir-147b, hsa-mir-9-3, hsa-mir-300, hsa-let-7f-2, hsa-mir-361, hsa-mir-151b, hsa-mir-152, hsa-mir-126, hsa-mir-449c, hsa-mir-519b, hsa-mir-20a, hsa-mir-507, hsa-mir-210, hsa-mir-941-1, hsa-mir-489, hsa-mir-200c, hsa-mir-527, hsa-mir-369,
hsa-mir-539, hsa-mir-548b, hsa-mir-708, hsa-mir-339, hsa-mir-510, hsa-mir-519c, hsa-mir-552, hsa-mir-4306, hsa-mir-526a-2, hsa-mir-330, hsa-mir-190a, hsa-mir-27a, hsa-mir-495, hsa-mir-151a, hsa-mir-345, hsa-mir-520d, hsa-mir-591, hsa-mir-608, hsa-mir-302b, hsa-mir-516b-2, hsa-mir-1271, hsa-mir-200a, hsa-mir-433, hsa-mir-1305, hsa-mir-614,
hsa-mir-1233-1, hsa-mir-520c, hsa-mir-196a-1, hsa-mir-374a, hsa-mir-605, hsa-mir-517a, hsa-mir-1302-6, hsa-mir-378b, hsa-mir-340, hsa-mir-595, hsa-mir-1266, hsa-mir-10b, hsa-mir-299, hsa-mir-34b, hsa-mir-129-2, hsa-mir-1302-1, hsa-mir-365a, hsa-mir-1227, hsa-mir-105-2, hsa-mir-938, hsa-mir-148b, hsa-mir-103a-1, hsa-let-7a-3, hsa-mir-222, hsa-mir-138-2,
hsa-mir-484, hsa-mir-192, hsa-mir-624, hsa-mir-129-1, hsa-mir-646, hsa-mir-504, hsa-mir-652, hsa-mir-99a, hsa-mir-513a-1, hsa-mir-376b, hsa-mir-2110, hsa-let-7f-1, hsa-mir-513c, hsa-mir-216b, hsa-mir-188, hsa-mir-1915, hsa-mir-29c, hsa-mir-106b, hsa-mir-181c, hsa-mir-551a, hsa-mir-544a, hsa-mir-197, hsa-mir-518b, hsa-mir-3179-2, hsa-mir-548d-2,
hsa-mir-550a-2, hsa-mir-193a, hsa-mir-103b-2, hsa-mir-519e, hsa-mir-28, hsa-mir-365b, hsa-mir-488, hsa-mir-20b, hsa-mir-196b, hsa-mir-191, hsa-mir-425, hsa-mir-31
